NFATC4
Homo sapiens, Harmonizome dataset Pathway Commons Protein-Protein Interactions

nuclear factor of activated T-cells, cytoplasmic, calcineurin-dependent 4. This gene encodes a member of the nuclear factor of activated T cells (NFAT) protein family. The encoded protein is part of a DNA-binding transcription complex. This complex consists of at least two components: a preexisting cytosolic component that translocates to the nucleus upon T cell receptor stimulation and an inducible nuclear component. NFAT proteins are activated by the calmodulin-dependent phosphatase, calcineurin. The encoded protein plays a role in the inducible expression of cytokine genes in T cells, especially in the induction of interleukin-2 and interleukin-4. Alternative splicing results in multiple transcript variants. [provided by RefSeq, Jan 2014] (NCBI Entrez Gene Database, 4776)

Link: http://www.ncbi.nlm.nih.gov/gene/4776
Set type: interacting protein
Association: protein-protein associations from low-throughput or high-throughput protein-protein interaction data
Measurement: association by data aggregation

Genes (69):
- ANKRD44 (ankyrin repeat domain 44)
- SEC16A (SEC16 homolog A, endoplasmic reticulum export factor)
- CCNG1 (cyclin G1)
- KRI1 (KRI1 homolog)
- MAPK14 (mitogen-activated protein kinase 14)
- MAPK9 (mitogen-activated protein kinase 9)
- HECTD1 (HECT domain E3 ubiquitin protein ligase 1)
- ABRAXAS2 (abraxas 2, BRISC complex subunit)
- PPP3CC (protein phosphatase 3 catalytic subunit gamma)
- CREBBP (CREB binding lysine acetyltransferase)
- JUP (junction plakoglobin)
- ANKRD28 (ankyrin repeat domain 28)
- LPIN1 (lipin 1)
- FBF1 (Fas binding factor 1)
- APC (APC regulator of Wnt signaling pathway)
- SNX18 (sorting nexin 18)
- CEP192 (centrosomal protein 192)
- USP10 (ubiquitin specific peptidase 10)
- GATA4 (GATA binding protein 4)
- YWHAQ (tyrosine 3-monooxygenase/tryptophan 5-monooxygenase activation protein theta)
- YWHAZ (tyrosine 3-monooxygenase/tryptophan 5-monooxygenase activation protein zeta)
- PPP3R1 (protein phosphatase 3 regulatory subunit B, alpha)
- SMC3 (structural maintenance of chromosomes 3)
- CAMK2A (calcium/calmodulin dependent protein kinase II alpha)
- ENTR1 (endosome associated trafficking regulator 1)
- PPP1R9A (protein phosphatase 1 regulatory subunit 9A)
- NTN3 (netrin 3)
- NTN4 (netrin 4)
- PPP6R1 (protein phosphatase 6 regulatory subunit 1)
- MAPK3 (mitogen-activated protein kinase 3)
- CAMK2D (calcium/calmodulin dependent protein kinase II delta)
- PPP3R2 (protein phosphatase 3 regulatory subunit B, beta)
- MTMR3 (myotubularin related protein 3)
- UBR5 (ubiquitin protein ligase E3 component n-recognin 5)
- RASSF8 (Ras association domain family member 8)
- RAD21 (RAD21 cohesin complex component)
- PPP1R9B (protein phosphatase 1 regulatory subunit 9B)
- PLEKHG1 (pleckstrin homology and RhoGEF domain containing G1)
- EPS8 (EGFR pathway substrate 8, signaling adaptor)
- GPR22 (G protein-coupled receptor 22)
- MAPK1 (mitogen-activated protein kinase 1)
- FAM193A (family with sequence similarity 193 member A)
- NTN1 (netrin 1)
- RPS6KA3 (ribosomal protein S6 kinase A3)
- PPP3CB (protein phosphatase 3 catalytic subunit beta)
- CASK (calcium/calmodulin dependent serine protein kinase)
- PASK (PAS domain containing serine/threonine kinase)
- PPP6R2 (protein phosphatase 6 regulatory subunit 2)
- TBK1 (TANK binding kinase 1)
- CEBPA (CCAAT enhancer binding protein alpha)
- PPP6C (protein phosphatase 6 catalytic subunit)
- NTNG2 (netrin G2)
- NOTCH2 (notch receptor 2)
- TBKBP1 (TBK1 binding protein 1)
- DNAJB1 (DnaJ heat shock protein family (Hsp40) member B1)
- NTNG1 (netrin G1)
- NR1I2 (nuclear receptor subfamily 1 group I member 2)
- NEK4 (NIMA related kinase 4)
- ARHGEF2 (Rho/Rac guanine nucleotide exchange factor 2)
- PPP3CA (protein phosphatase 3 catalytic subunit alpha)
- RCN2 (reticulocalbin 2)
- SMC1A (structural maintenance of chromosomes 1A)
- UBA52 (ubiquitin A-52 residue ribosomal protein fusion product 1)
- MAPK8 (mitogen-activated protein kinase 8)
- MAGED1 (MAGE family member D1)
- ACACB (acetyl-CoA carboxylase beta)
- SHKBP1 (SH3KBP1 binding protein 1)
- DCC (DCC netrin 1 receptor)
- TRIM41 (tripartite motif containing 41)
